# positive regulation of calcium ion transport into cytosol

Organism: Sus scrofa
Source: Gene Ontology annotations
Aspect: biological process
Evidence codes: IDA direct assay; IEA electronic annotation

Any process that increases the rate of the directed movement of calcium ions into the cytosol of a cell. The cytosol is that part of the cytoplasm that does not contain membranous or particulate subcellular components.

Genes annotated directly (4):
- P2RX4 (purinergic receptor P2X 4): involved in, IEA
- P2RX7 (purinergic receptor P2X 7): involved in, IEA
- PLA2G1B (phospholipase A2 group IB): involved in, IDA PMID:15528384
- TRPC3 (transient receptor potential cation channel subfamily C member 3): involved in, IEA

Identifier: GO:0010524
Parent terms: is a positive regulation of cytosolic calcium ion concentration; is a regulation of calcium ion transport into cytosol; is a positive regulation of calcium ion transmembrane transport
Regulates: positively regulates calcium ion transport into cytosol
